PSMB9
Homo sapiens, miEAA, miRTarBase mature

microRNAs (44):
hsa-miR-550b-3p, hsa-miR-23b-5p, hsa-miR-208b-3p, hsa-miR-641, hsa-miR-550a-3p, hsa-miR-498-5p, hsa-miR-3617-5p, hsa-miR-6783-3p, hsa-miR-6890-3p, hsa-miR-193b-5p, hsa-miR-6732-5p, hsa-miR-1343-3p, hsa-miR-216a-5p, hsa-miR-6852-5p, hsa-miR-4772-3p, hsa-miR-1257, hsa-miR-6733-3p, hsa-miR-939-3p, hsa-miR-6798-5p, hsa-miR-6829-3p, hsa-miR-6778-3p, hsa-miR-6736-3p, hsa-miR-5001-3p, hsa-miR-1304-3p, hsa-miR-660-3p,
hsa-miR-208a-3p, hsa-miR-6742-3p, hsa-miR-200c-5p, hsa-miR-3658, hsa-miR-6787-3p, hsa-miR-4714-5p, hsa-miR-7856-5p, hsa-miR-29b-2-5p, hsa-miR-4711-3p, hsa-miR-514a-5p, hsa-miR-3664-5p, hsa-miR-1267, hsa-miR-367-5p, hsa-miR-659-3p, hsa-miR-6791-3p, hsa-miR-23a-5p, hsa-miR-6836-3p, hsa-miR-129-5p, hsa-miR-499a-5p
